# ABplpppapap

Organism: Caenorhabditis elegans
Source: Alliance of Genome Resources curated wild-type expression

embryonic cell

Genes expressed here (3):
- elt-6 (Transcription factor elt-6): (Nematoda Life Stage, in situ reporter) PMID:11532911
- egl-18 (Putative transcription factor egl-18): (Nematoda Life Stage, in situ reporter) PMID:11532911
- ten-1 (EGF-like domain-containing protein;Teneurin-1;Tox-GHH domain-containing protein): (Nematoda Life Stage, in situ reporter) PMID:15936327

Identifier: WBbt:0006197
Parent terms: is a embryonic cell
